# ZALEPLON

Organism: Homo sapiens
Source: Probes & Drugs

Targets (10):
- AOX1 (aldehyde oxidase 1): biochemical pActivity 4.08
- GABRA1 (gamma-aminobutyric acid type A receptor subunit alpha1): potentiator; biochemical pActivity 7.19
- GABRA2 (gamma-aminobutyric acid type A receptor subunit alpha2): cellular pActivity 5.79
- GABRB1 (gamma-aminobutyric acid type A receptor subunit beta1): positive allosteric modulator; drug target
- GABRB2 (gamma-aminobutyric acid type A receptor subunit beta2): cellular pActivity 6.54
- GABRB3 (gamma-aminobutyric acid type A receptor subunit beta3): cellular pActivity 5.79
- GABRG2 (gamma-aminobutyric acid type A receptor subunit gamma2): cellular pActivity 6.54
- KDM4E (lysine demethylase 4E): biochemical pActivity 4.55
- MAPK1 (mitogen-activated protein kinase 1): biochemical pActivity 4.8
- PDE3A (phosphodiesterase 3A): biochemical pActivity 5.0
